Death
Homo sapiens, Rat Genome Database disease ontology annotations

Irreversible cessation of all bodily functions, manifested by absence of spontaneous breathing and total loss of cardiovascular and cerebral functions.

Identifier: DOID:9000543
Parent terms: is a Pathologic Processes
Child terms with annotated genes: Brain Death (6); Asphyxia (25); Fetal Death (19); Embryo Loss (21); Infant Death (43); Sudden Death (81); Perinatal Death (17)
Evidence codes: EXP inferred from experiment; IAGP association of genotype and phenotype; IEP expression pattern; ISO sequence orthology

Genes annotated directly (9):
- APOA1 (apolipoprotein A1): EXP from CTD PMID:20972769
- APOB (apolipoprotein B): IEP PMID:19412820
- BCHE (butyrylcholinesterase): EXP from CTD PMID:18597747
- F12 (coagulation factor XII): IEP PMID:17388965
- GRIA2 (glutamate ionotropic receptor AMPA type subunit 2): ISO PMID:7502080
- MYL2 (myosin light chain 2): IAGP from ClinVar PMID:10948063
- NPPB (natriuretic peptide B): IEP PMID:17296640
- PDE9A (phosphodiesterase 9A): sexual dimorphism, IAGP PMID:35959094
- SCN5A (sodium voltage-gated channel alpha subunit 5): IAGP from ClinVar PMID:11997281

Further genes annotated to more specific terms (174):
MAP2, PKP2, CLCF1, PDIA3, PARG, WDR81, DEPDC5, LPAR1, VEGFA, CNOT1, TNFRSF1A, RIT1, COL1A1, PPA2, RYR2, KCNQ1, GRK2, PDGFRA, PTGS2, MAP2K5, AHSP, SLC25A4, TGFB3, MYOM2, OXT,
INSR, HNRNPK, CACNB2, MIR105-2, MYH7, KCNMA1, SCN1A, GJA1, RAB3GAP2, IFT80, DYRK1A, GSTT1, PLVAP, JUP, PRL, NFE2L2, SCN10A, KNG1, MYPN, SLC31A1, GSTM1, ACADM, UBE2N, HMOX1, RBM20,
PADI6, ERCC3, IL18, SMN1, EDNRB, CAT, NEBL, ANKRD11, SLC6A4, HSPD1, HSD17B10, APOH, TRPM4, ALG13, C2CD3, KCNH2, ARX, XRCC1, FLNC, LCMT1, FLVCR1, PDHA1, HCN4, ICAM1, S100B,
VHL, SOD1, HTRA2, FLNA, KCNJ2, GRHL3, NRAP, MYBPC3, TFPI, TTN, DSP, ZMIZ2, GPX3, LMNA, SCN4A, RDH10, TLE6, FANCD2, ITGB3, ATR, CDK2, ZFPM2, MT-TE, ACE, FAM20C,
CRLF1, JUN, TNNT2, SP4, TCF4, CGB3, CACNA1C, CSRP3, CHRNA7, OTC, TNFRSF1B, KLHL7, KCNE1, SALL4, INHBB, MAP2K4, MT-TG, IL6, SCN1B, CHRNB2, ANK2, GPD1L, MYLK2, SPDL1, SCN8A,
MYH6, CDK8, PSEN2, TSPYL1, CACNA1A, SALL1, AKAP10, TRPM7, TAB2, GABRB3, IGF2, MAP3K7, HIF1A, MT-ND1, SOX4, BRPF1, CERS1, LOC110121269, ERCC2, AGT, FBN2, ARSL, NOD2, MPV17, SOD2,
TNNI3, ITGAM, PLEC, MT-TL1, CXCL12, ALG8, CALM2, LIF, ADRA2B, SCN4B, LAMC3, MAP2K6, COL1A2, HMBS, CDKN1A, PSEN1, GPX4, SNTA1, TMEM43, ACSL3, SGPL1, OSBP, FOXO3, CERT1
